Compound: PD217945
Species: Homo sapiens
Database: Probes & Drugs

Targets (6):
- CA9 (carbonic anhydrase 9): biochemical pActivity 7.72
- CA2 (carbonic anhydrase 2): biochemical pActivity 6.27
- CA12 (carbonic anhydrase 12): biochemical pActivity 7.6
- CA1 (carbonic anhydrase 1): biochemical pActivity 5.89
- CA7 (carbonic anhydrase 7): biochemical pActivity 6.36
- CA4 (carbonic anhydrase 4): biochemical pActivity 6.15
